19244127-Table2
Homo sapiens, Harmonizome dataset GeneSigDB Published Gene Signatures

Study: PMID:19244127
Link: http://genesigdb.org/genesigdb/signaturedetail.jsp?signatureId=19244127-Table2
Set type: PubMedID
Association: gene-PubMedID associations by PubMedID of publication reporting gene signature
Measurement: association by data aggregation

Genes (52):
ACTN1, ADM, ANGPT2, ANXA1, ANXA2, ANXA2P2, ARPP21, ATP6V1G2, CD93, CHI3L1, CLIC1, COL4A1, COL4A2, COL5A2, CYTOR, DSCAML1, EMP3, ESM1, FAM20C, FKBP9P1, GABBR1, GABRB3, GDF15, HSPA6, IGFBP2,
IGFBP3, IKBIP, INA, LAMB1, LAMC1, LDHA, MCUB, MGAT4C, MIR21, MSN, NAMPTP1, NNMT, PDPN, PLAU, PTX3, PYGL, REPS2, RUNX1, S100A4, SERPINE1, SHANK2, SOD2, TAGLN2, TIMP1, TNFRSF12A,
VEGFA, WEE1
